microRNA set: ODC1
Species: Homo sapiens
Database: miEAA, NPInter precursor

microRNAs (2):
- hsa-mir-216b
- hsa-mir-6838
